# MELOXICAM

Organism: Homo sapiens
Source: DGIdb

Targets (7):
- AR (androgen receptor): DTC
- CYB5R3 (cytochrome b5 reductase 3): PharmGKB
- CYP2C9 (cytochrome P450 family 2 subfamily C member 9): FDA, PharmGKB
- CYP3A5 (cytochrome P450 family 3 subfamily A member 5): PharmGKB
- G6PD (glucose-6-phosphate dehydrogenase): PharmGKB
- PTGS1 (prostaglandin-endoperoxide synthase 1): inhibitor; GuideToPharmacology
- PTGS2 (prostaglandin-endoperoxide synthase 2): inhibitor; ChEMBL, GuideToPharmacology, PharmGKB, TEND, TTD, TdgClinicalTrial
